beta1-adrenergic receptor activity (GO:0004940)
Homo sapiens, miEAA, GO Annotations indirect mature

microRNAs (37):
- hsa-miR-4469
- hsa-miR-654-3p
- hsa-miR-548g-5p
- hsa-miR-431-5p
- hsa-miR-548aj-5p
- hsa-miR-4693-3p
- hsa-miR-6769b-3p
- hsa-miR-141-5p
- hsa-miR-19a-3p
- hsa-miR-4756-3p
- hsa-miR-6509-3p
- hsa-miR-548f-5p
- hsa-miR-548p
- hsa-miR-6826-3p
- hsa-miR-548x-5p
- hsa-miR-4436b-5p
- hsa-miR-6852-3p
- hsa-miR-3919
- hsa-miR-3124-3p
- hsa-miR-6734-3p
- hsa-miR-6866-3p
- hsa-miR-7113-3p
- hsa-miR-4685-3p
- hsa-miR-2113
- hsa-miR-651-3p
- hsa-miR-186-3p
- hsa-miR-6867-3p
- hsa-miR-5088-3p
- hsa-miR-5010-3p
- hsa-miR-6777-3p
- hsa-miR-188-5p
- hsa-miR-7111-3p
- hsa-miR-4287
- hsa-miR-3183
- hsa-miR-3909
- hsa-miR-4723-3p
- hsa-miR-4330
